GO term: single-stranded DNA binding
Species: Bos taurus
Database: Gene Ontology annotations
Description: Binding to single-stranded DNA.
Identifier: GO:0003697
Synonyms: ssDNA binding
Parent terms: is a DNA binding
Child terms with annotated genes: sequence-specific single stranded DNA binding (11); DNA/DNA annealing activity (7); G-rich single-stranded DNA binding (1)
Aspect: molecular function
Evidence codes: IBA biological aspect of ancestor; IDA direct assay; IEA electronic annotation; ISS sequence or structural similarity

Genes annotated directly (10):
- PCBP1 (poly(rC) binding protein 1): enables, ISS; IBA; IEA
- DMC1 (DNA meiotic recombinase 1): enables, IBA; IEA
- NEIL3 (nei like DNA glycosylase 3): enables, ISS; IEA
- TDP2 (tyrosyl-DNA phosphodiesterase 2): enables, ISS; IBA; IEA
- BRCA2 (BRCA2 DNA repair associated): enables, IBA; IEA
- HMGB1 (high mobility group box 1): enables, IDA PMID:8461290
- MCM6 (minichromosome maintenance complex component 6): contributes to, IEA; ISS | enables, IBA
- HMGB2 (high mobility group box 2): enables, IDA PMID:8461290; IEA
- RAD51D (RAD51 paralog D): enables, ISS; IBA
- MCM7 (minichromosome maintenance complex component 7): contributes to, ISS | enables, ISS; IBA

Genes annotated directly: enables, IEA (35):
DHX36, RAD51AP1, BLM, RAD18, CRY2, IGHMBP2, RAD52, HNRNPA1, HMCES, HLTF, POLR2H, METTL21E, HROB, POU4F1, TWNK, STN1, TREX1, SMC2, TSN, SSBP2, TOP1, SMC4, XPC, PURB, SSBP3,
E1BMK2, TDP1, TOP3A, SSBP4, RAD51B, REXO4, TEN1, SUB1, LRPPRC, MCM10

Genes annotated directly: enables, IEA; ISS (4):
- SPRTN (SprT-like N-terminal domain)
- POLR3C (RNA polymerase III subunit C)
- DHX9 (DExH-box helicase 9)
- WDR48 (WD repeat domain 48)

Genes annotated directly: contributes to, IEA (4):
PMS2, MLH1, MSH2, MSH3

Genes annotated directly: enables, IEA; IBA (4):
- CTC1 (CST telomere replication complex component 1)
- LONP1 (lon peptidase 1, mitochondrial)
- ERCC4 (ERCC excision repair 4, endonuclease catalytic subunit)
- RADX (RPA1 related single stranded DNA binding protein, X-linked)

Genes annotated directly: enables, IBA (11):
CDC45, A0A3Q1MFW6, A0A3Q1MGF7, APTX, NUCKS1, MCM8, SHOC1, SWSAP1, MCM9, MCM3, MCM5

Genes annotated directly: enables, IEA; ISS; IBA (4):
- RNF138 (ring finger protein 138)
- ERCC1 (ERCC excision repair 1, endonuclease non-catalytic subunit)
- SSBP1 (single stranded DNA binding protein 1)
- RAD51 (RAD51 recombinase)

Genes annotated directly: enables, ISS (4):
- SAMHD1 (SAM and HD domain containing deoxynucleoside triphosphate triphosphohydrolase 1)
- NABP2 (nucleic acid binding protein 2)
- YBX1 (Y-box binding protein 1)
- MMS22L (MMS22 like, DNA repair protein)

Further genes annotated to more specific terms (13):
- F1N235
- HNRNPA2B1 (heterogeneous nuclear ribonucleoprotein A2/B1)
- LOC538435 (heterogeneous nuclear ribonucleoproteins A2/B1)
- POT1 (protection of telomeres 1)
- RAD50 (RAD50 double strand break repair protein)
- RAD54L (RAD54 like)
- RECQL (RecQ like helicase)
- RECQL4 (RecQ like helicase 4)
- SMARCAL1 (SWI/SNF related, matrix associated, actin dependent regulator of chromatin, subfamily a like 1)
- TERF2 (telomeric repeat binding factor 2)
- TERF2IP (TERF2 interacting protein)
- TP53 (tumor protein p53)
- ZRANB3 (zinc finger RANBP2-type containing 3)
